Organism: Candida tropicalis MYA-3404
Source: Gene Ontology annotations
Aspect: biological process
Evidence codes: IEA electronic annotation

Genes annotated directly (2):
- CTRG_00162 (alpha-mannosidase): acts upstream of or within, IEA
- AMS1 (alpha-mannosidase): acts upstream of or within, IEA

Further genes annotated to more specific terms (3):
- VAN1 (Van1p)
- PMM1 (phosphomannomutase)
- PMR1 (Ca(2+)/Mn(2+)-transporting P-type ATPase)

GO term: mannose metabolic process
The chemical reactions and pathways involving mannose, the aldohexose manno-hexose, the C-2 epimer of glucose. The D-(+)-form is widely distributed in mannans and hemicelluloses and is of major importance in the core oligosaccharide of N-linked oligosaccharides of glycoproteins.
Identifier: GO:0006013
Synonyms: mannose metabolism
Parent terms: is a hexose metabolic process
Child terms with annotated genes: mannose biosynthetic process (3)
